# SMG1 (SMG1 nonsense mediated mRNA decay associated PI3K related kinase)

Organism: Homo sapiens
Source: KEA3, PhosphoSitePlus 2021 library
Content: substrates from PhosphoSitePlus

Substrates (2):
- TP53 (tumor protein p53)
- UPF1 (UPF1 RNA helicase and ATPase)
